Organism: Homo sapiens
Source: Enrichr library GO Biological Process 2026
Set type: genes annotated to a Gene Ontology biological process
Resource: http://www.geneontology.org/

Genes (50):
- ADAM18 (ADAM metallopeptidase domain 18)
- ADAM2 (ADAM metallopeptidase domain 2)
- ADAM20 (ADAM metallopeptidase domain 20)
- ADAM21 (ADAM metallopeptidase domain 21)
- ADAM29 (ADAM metallopeptidase domain 29)
- ADAM30 (ADAM metallopeptidase domain 30)
- ADAM32 (ADAM metallopeptidase domain 32)
- AKR1C3 (aldo-keto reductase family 1 member C3)
- AMH (anti-Mullerian hormone)
- AR (androgen receptor)
- BIK (BCL2 interacting killer)
- C18orf63 (chromosome 18 open reading frame 63)
- CSDE1 (cold shock domain containing E1)
- DNAAF11 (dynein axonemal assembly factor 11)
- FGF9 (fibroblast growth factor 9)
- FSHR (follicle stimulating hormone receptor)
- GATA1 (GATA binding protein 1)
- GATA3 (GATA binding protein 3)
- GATA4 (GATA binding protein 4)
- GATA6 (GATA binding protein 6)
- INHBA (inhibin subunit beta A)
- KIT (KIT proto-oncogene, receptor tyrosine kinase)
- KITLG (KIT ligand)
- LHB (luteinizing hormone subunit beta)
- LHCGR (luteinizing hormone/choriogonadotropin receptor)
- LHFPL2 (LHFPL tetraspan subfamily member 2)
- LRP2 (LDL receptor related protein 2)
- MAMLD1 (mastermind like domain containing 1)
- MEA1 (male-enhanced antigen 1)
- MSH2 (mutS homolog 2)
- NCOA4 (nuclear receptor coactivator 4)
- NR0B1 (nuclear receptor subfamily 0 group B member 1)
- NR5A1 (nuclear receptor subfamily 5 group A member 1)
- PRKACG (protein kinase cAMP-activated catalytic subunit gamma)
- RBMY1B (RNA binding motif protein Y-linked family 1 member B)
- SIX4 (SIX homeobox 4)
- SOX15 (SRY-box transcription factor 15)
- SOX8 (SRY-box transcription factor 8)
- SOX9 (SRY-box transcription factor 9)
- SRD5A1 (steroid 5 alpha-reductase 1)
- SRD5A2 (steroid 5 alpha-reductase 2)
- TEX19 (testis expressed 19)
- TFAP2C (transcription factor AP-2 gamma)
- TGFB2 (transforming growth factor beta 2)
- UTF1 (undifferentiated embryonic cell transcription factor 1)
- WNT2B (Wnt family member 2B)
- WNT4 (Wnt family member 4)
- WNT5A (Wnt family member 5A)
- WT1 (WT1 transcription factor)
- ZFP42 (ZFP42 zinc finger protein)

Gene set: Development of Primary Male Sexual Characteristics (GO:0046546)
